# osteomyelitis

Organism: Homo sapiens
Source: Harmonizome dataset GeneRIF Biological Term Annotations
Set type: biological term
Association: gene-biological term associations from literature-supported statements describing functions of genes
Measurement: association by literature curation

A bone inflammation disease that results_from infection located_in bone and located_in bone marrow. (Experimental Factor Ontology, EFO_0003102)

Genes (18):
LYZ, IL10, MMP1, NOD2, IL1RN, GSR, CLCN7, IL1A, PLAT, SP1, IL6, BAX, HLA-DQB1, STAT1, IL4, LTF, HLA-DRB1, IFNGR1
